# swsn-1

Organism: Caenorhabditis elegans
Source: WormEnrichr library GO Biological Process 2018
Set type: genes annotated to a Gene Ontology biological process

Genes (98):
- unc-94 (Tropomodulin)
- cdk-2 (Cyclin-dependent kinase 2;cyclin-dependent kinase)
- eor-2 (EOR-2)
- elt-2 (Transcription factor elt-2)
- ldb-1 (LIM domain-binding protein 1;LIM interaction domain-containing protein)
- spd-3 (Spindle defective protein 3)
- daf-16 (Forkhead box protein O)
- ced-10 (Ras-related protein ced-10)
- sqv-8 (Galactosylgalactosylxylosylprotein 3-beta-glucuronosyltransferase sqv-8)
- sqv-6 (Xylosyltransferase sqv-6;protein xylosyltransferase)
- unc-104 (Kinesin-like protein unc-104)
- soc-2 (Leucine-rich repeat protein soc-2)
- dss-1 (putative 26S proteasome complex subunit dss-1)
- pept-1 (Peptide transporter family 1)
- erm-1 (Moesin/ezrin/radixin homolog 1)
- mpk-1 (Mitogen-activated protein kinase mpk-1)
- lin-44 (Abnormal cell lineage protein 44)
- pek-1 (Eukaryotic translation initiation factor 2-alpha kinase pek-1)
- vhp-1 (Tyrosine-protein phosphatase vhp-1;protein-tyrosine-phosphatase)
- nuo-1 (NADH dehydrogenase)
- dnj-10 (DnaJ homolog dnj-10)
- fsn-1 (F-box/SPRY domain-containing protein 1)
- glp-1 (glp-1/Notch intracellular domain)
- acy-2 (adenylate cyclase)
- soc-1 (Multisubstrate adapter protein soc-1)
- sptf-3 (Specificity protein transcription factor 3)
- cdk-4 (Cyclin-dependent kinase 4 homolog)
- qua-1 (Protein qua-1)
- daf-28 (uncharacterized protein)
- mig-14 (Protein wntless homolog)
- smu-1 (Smu-1 suppressor of mec-8 and unc-52 protein)
- atg-7 (Ubiquitin-like modifier-activating enzyme ATG7)
- eak-4 (Protein eak-4)
- sqv-2 (Beta-1,3-galactosyltransferase sqv-2)
- hpl-2 (Chromobox protein homolog hpl-2)
- lin-45 (Raf homolog serine/threonine-protein kinase)
- cul-1 (Cullin-1)
- ruvb-1 (RuvB-like 1)
- catp-1 (Cation-transporting P-type ATPase N-terminal domain-containing protein)
- gpn-1 (GlyPicaN)
- prx-12 (Peroxisome assembly protein 12)
- sqv-7 (UDP-sugar transporter sqv-7)
- eor-1 (C2H2-type domain-containing protein;Zinc finger protein)
- mig-10 (Abnormal cell migration protein 10)
- lag-1 (Suppressor of hairless protein homolog)
- sig-7 (Peptidyl-prolyl cis-trans isomerase sig-7)
- daf-12 (Nuclear hormone receptor HR3;Nuclear hormone receptor family member daf-12)
- cogc-1 (Conserved oligomeric Golgi complex subunit 1)
- mlt-7 (Peroxidase mlt-7 light chain)
- bli-5 (Kunitz-type protein bli-5)
- egl-13 (HMG box domain-containing protein;Transcription factor egl-13)
- bli-3 (Dual oxidase 1)
- mek-2 (Dual specificity mitogen-activated protein kinase kinase mek-2)
- hut-1 (UAA transporter)
- eps-8 (SAM domain-containing protein;SH3 domain-containing protein)
- acy-1 (adenylate cyclase)
- sqv-3 (Xylosylprotein 4-beta-galactosyltransferase)
- egl-38 (Paired box protein 5 homolog)
- nst-1 (Guanine nucleotide-binding protein-like 3 homolog)
- prx-13 (Peroxisomal membrane protein PEX13)
- hpl-1 (Chromobox protein homolog hpl-1)
- mett-10 (U6 small nuclear RNA (adenine-(43)-N(6))-methyltransferase)
- prx-19 (Putative peroxisomal biogenesis factor 19)
- egl-26 (Egg-laying defective protein 26)
- mig-15 (Serine/threonine-protein kinase mig-15)
- exo-3 (DNA-(apurinic or apyrimidinic site) endonuclease;exodeoxyribonuclease III)
- sqv-1 (UDP-glucuronate decarboxylase)
- sup-17 (Disintegrin and metalloproteinase domain-containing protein 10 homolog)
- eak-6 (Tyrosine-protein phosphatase non-receptor type eak-6)
- sca-1 (Calcium-transporting ATPase)
- daf-18 (Phosphatidylinositol 3,4,5-trisphosphate 3-phosphatase and dual-specificity protein phosphatase daf-18)
- spd-2 (Spindle-defective protein 2)
- sqv-5 (Chondroitin sulfate synthase sqv-5;Hexosyltransferase)
- gon-14 (HAT C-terminal dimerization domain-containing protein)
- unc-101 (AP-1 complex subunit mu-1-I;MHD domain-containing protein)
- daf-15 (Raptor N-terminal CASPase-like domain-containing protein)
- lgg-1 (Protein lgg-1)
- let-4 (Leucine-rich repeat-containing protein let-4)
- daf-11 (Receptor-type guanylate cyclase daf-11;guanylate cyclase)
- ttx-3 (LIM/homeobox protein ttx-3)
- mrck-1 (Serine/threonine-protein kinase mrck-1;non-specific serine/threonine protein kinase)
- daf-14 (Smad-related protein daf-14)
- egl-18 (Putative transcription factor egl-18)
- hsp-60 (Chaperonin homolog Hsp-60, mitochondrial;Heat shock protein 60)
- mec-8 (RRM domain-containing protein)
- smu-2 (Smu-2 suppressor of mec-8 and unc-52 protein)
- lag-2 (Protein lag-2)
- pes-1 (Forkhead box protein pes-1)
- xpa-1 (XPA C-terminal domain-containing protein)
- ire-1 (Serine/threonine-protein kinase;non-specific serine/threonine protein kinase)
- lrp-1 (Low-density lipoprotein receptor-related protein)
- egl-27 (Egg-laying defective protein 27;GATA-type domain-containing protein)
- sop-2 (Polycomb protein sop-2;SAM domain-containing protein)
- apl-1 (Amyloid-beta-like protein)
- unc-108 (Ras-related protein Rab-2)
- egl-30 (Guanine nucleotide-binding protein subunit alpha)
- sqv-4 (UDP-glucose 6-dehydrogenase)
- egl-15 (Myoblast growth factor receptor egl-15;receptor protein-tyrosine kinase)
